leukocyte chemotaxis involved in inflammatory response
Rattus norvegicus, Gene Ontology annotations

The movement of an immune cell in response to an external stimulus contributing to an inflammatory response.

Identifier: GO:0002232
Parent terms: is a leukocyte migration involved in inflammatory response; is a leukocyte chemotaxis
Aspect: biological process
Evidence codes: IEA electronic annotation; ISO sequence orthology; ISS sequence or structural similarity

Genes annotated directly (8):
- Alox5 (arachidonate 5-lipoxygenase): involved in, ISS; ISO
- Ffar2 (free fatty acid receptor 2): involved in, ISS; IEA; ISO
- Lbp (lipopolysaccharide binding protein): acts upstream of or within, ISO
- Mdk (midkine): involved in, ISS; IEA; ISO
- Ninj1 (ninjurin 1): involved in, ISS; IEA; ISO
- Ptn (pleiotrophin): involved in, ISS; ISO
- Slamf1 (signaling lymphocytic activation molecule family member 1): acts upstream of or within, ISO
- Slamf8 (SLAM family member 8): acts upstream of or within, ISO
